Organism: Dictyostelium discoideum
Source: Gene Ontology annotations
Aspect: biological process
Evidence codes: IBA biological aspect of ancestor; IDA direct assay

Genes annotated directly (4):
- DDB_G0275625 (hypothetical protein): involved in, IBA
- thg1 (tRNA-histidine guanylyltransferase 1): involved in, IDA PMID:21307182; IBA
- DDB_G0279743 (hypothetical protein): involved in, IBA
- DDB_G0289191 (hypothetical protein): involved in, IBA

Further genes annotated to more specific terms (8):
DDB_G0282155, DDB_G0288027, drpp20, drpp25, drpp40, pop1, pop4, pop5

GO term: tRNA 5'-end processing
The process in which the 5' end of a pre-tRNA molecule is converted to that of a mature tRNA.
Identifier: GO:0099116
Synonyms: tRNA 5' processing
Parent terms: is a RNA 5'-end processing; is a tRNA processing
Child terms with annotated genes: tRNA 5'-leader removal (8); mitochondrial tRNA 5'-end processing (3)
